THAP2 (THAP domain containing 2)
Homo sapiens, ChEA3 tissue library, ovary

Content: genes co-expressed with the factor in samples of this tissue

Co-expressed genes (300):
RPS4XP16, PUS3, CCNB2P1, RP4-566D2.1, APOO, AHI1, PPP1R2C, AC092570.3, RPL32P9, NRBF2P3, RPL32P34, HMGB3P9, DEFB132, FRG2DP, ANKRD26P2, TUBBP9, SC22CB-1E7.1, CNGA2, AC004062.2, PGAM1P13, RPL31P2, RP11-326L9.2, AC006499.1, CTD-2562G15.2, UBL5P4,
CTC-320C6.1, RP11-433C9.3, FRG2MP, WASF1P1, CCT4P2, FUNDC2P4, CTD-2535P7.1, ZRSR2, ARL5AP4, GOLGA2P4, CYP4F30P, SMPD4P1, KNOP1P2, RP11-69H7.4, RP11-24M17.5, AP000563.2, VDAC1P3, RP11-543B16.2, AC011290.5, IGHV3-60, AP004290.1, RP11-460B17.1, MTIF3, ACTL7B, XX-FW81066F1.2,
RP5-937E21.8, TMEM126A, RP11-507M3.1, NMD3P2, PPP1R11P1, MAK, DUXA, RP11-152C15.1, RP11-720N19.1, RP4-614C10.1, RP11-447L10.1, ZNF436, SIRPAP1, RP11-365F18.3, TUBA3C, RP11-692M12.5, BTF3P11, RP3-323B6.1, TRMT10A, PDSS2, YPEL5P1, LL22NC03-24A12.9, GLULP6, KRTDAP, AL513122.1,
METTL18, SLC10A7, SELENOK, TIFA, ANKRD36P1, TINCR, BROX, GOLGA2P9, PCID2, RP11-247I13.3, TSGA10, EDEM2, RP11-121C6.4, COQ10B, FGF20, COA6, YIPF1, TMEM184C, IGHV3OR16-10, UBE2B, GSTM1, ANAPC13, BTBD6P1, LAMTOR3, CRIPT,
FAM229B, SRI, C4orf33, MLF1, RPEP4, TMEM60, RP11-403E24.1, HNRNPA1P29, TRAPPC13, RP11-15E1.4, C11orf42, CAPZA2, TRMT61B, EXOSC8, YIPF5, RP11-12A2.1, NDUFA5, AGK, CTB-47B8.1, RP11-79P5.10, COMMD6, CD58, VSIG8, LMBRD1, MPHOSPH6,
DRAM2, DCP1A, FOXP3, RAB18, MORN4, PTER, AL513523.1, AL513523.2, TAX1BP1, FUNDC1, NPM1P52, TMED4, FTLP2, C3orf38, BCL10, BRIX1, PSMA2, PRELID3B, SLC4A1APP1, ATP6V1G1, MED4, CYP2G1P, GORAB, SBDS, RP11-813B8.1,
LSM5, LINC00431, STXBP3, SKP1, PTS, MRPL32, RP11-500M8.7, VPS29, BIRC3, ARF4, SDCBP, UFM1, RBX1, RCN1P1, ASTE1, DGUOK, RP11-65J3.6, TMSB4Y, DAD1, ARL6IP5, CCDC59, COPS4, DLD, SARNP, SAT1,
RP11-330L19.2, COXFA4, RABL3, TADA1, NDUFAF4, APOOL, CH17-128G5.1, MEAF6, RP11-426L16.10, ATF1, IL1RN, CFAP36, PPP2R3C, ENPP6, IGLV1-36, CXCL8, CKLF-CMTM1, MED7, CALM2, LOC100421166, TMEM215, CYSTM1, SAP18, EIF3I, NDUFA12,
NIPSNAP3A, RP3-423B22.5, WDR48, PCNP, NDUFB6, SEC11C, GPATCH2, SDHAF3, VN1R2, FAM204A, MAGOHB, CGRRF1, RP11-1H8.4, YPEL5, SUMO1, GNG5, NDUFC1, ACP1, HSBP1, MRPL39, CLDND1, TXN, DPY30, C1GALT1C1, RP11-78H18.2,
CAPZA1, RP11-546B8.5, KCTD10P1, RP11-154D3.1, CMC1, PHF5AP1, PNRC2, RPL23AP86, MIER1, DCUN1D3, TMEM35B, TMEM14A, IKZF5, MFSD8, CNOT9, MRPL50, FASTKD2, LCMT1, PIGF, ZNF271P, SRP19, PDCD10, STRN3, SPCS1, GAPDHP73,
TMBIM4, HIGD1A, UXT, RPL21, TRAPPC2B, WDR89, SBDSP1, CXCL3, TES, POLR1H, DAMA-236L13.20, IQCK, COX7A2L, NBDY, MTND4P4, ZCCHC10, ARFGAP3, MDH1, RAMAC, STAMBPL1, RRAGB, RP11-1035H13.3, PRSS36, ING3, TM4SF1,
TMEM50B, NXF3, UBE2N, HMGN3, POLR2K, COMMD3, NOP10, ARF6, MTCH2, VCF2, WASHC3, ZNF34, GPN1, DERA, DNAJC19, EIF1B, TRIP4, HTR3B, SEC22B, C1D, ST7, FBXO3, ZMYM5, PMAIP1, COX7A2
